Organism: Homo sapiens
Source: Gene Ontology annotations
Aspect: biological process
Evidence codes: IMP mutant phenotype

Genes annotated directly (1):
- DSG3 (desmoglein 3): involved in, IMP PMID:22294297

GO term: positive regulation of protein localization to adherens junction
Any process that activates or increases the frequency, rate or extent of protein localization to adherens junction. An adherens junction is a cell-cell junction composed of the epithelial cadherin-catenin complex at which the cytoplasmic face of the plasma membrane is attached to actin filaments.
Identifier: GO:1904704
Synonyms: positive regulation of protein localisation in cell-cell adherens junction; positive regulation of protein localisation to cell-cell adherens junction; positive regulation of protein localization in cell-cell adherens junction; up regulation of protein localisation in cell-cell adherens junction; up regulation of protein localisation to cell-cell adherens junction; up regulation of protein localization in cell-cell adherens junction
Parent terms: is a positive regulation of protein localization to cell-cell junction; is a regulation of protein localization to adherens junction
Regulates: positively regulates protein localization to adherens junction
